LINAPRAZAN
Homo sapiens, Probes & Drugs

Targets (5):
- CYP3A4 (cytochrome P450 family 3 subfamily A member 4): biochemical pActivity 4.98
- ATP4B (ATPase H+/K+ transporting subunit beta): modulator
- ATP4A (ATPase H+/K+ transporting subunit alpha): inhibitor, modulator; biochemical pActivity 6.5
- CYP2D6 (cytochrome P450 family 2 subfamily D member 6 (gene/pseudogene)): biochemical pActivity 4.29
- CYP2C9 (cytochrome P450 family 2 subfamily C member 9): biochemical pActivity 4.68
